AT-1731
Homo sapiens, Probes & Drugs

Targets (4):
- MAPK13 (mitogen-activated protein kinase 13): cellular pActivity 6.77
- MAPK11 (mitogen-activated protein kinase 11): cellular pActivity 6.77
- MAPK14 (mitogen-activated protein kinase 14): biochemical pActivity 7.19
- MAPK12 (mitogen-activated protein kinase 12): cellular pActivity 6.77
